negative regulation of execution phase of apoptosis
Mus musculus, Gene Ontology annotations

Any process that stops, prevents or reduces the frequency, rate or extent of execution phase of apoptosis.

Identifier: GO:1900118
Synonyms: down regulation of execution phase of apoptosis; down-regulation of execution phase of apoptosis; downregulation of execution phase of apoptosis
Parent terms: is a negative regulation of apoptotic process; is a regulation of execution phase of apoptosis
Regulates: negatively regulates execution phase of apoptosis
Aspect: biological process
Evidence codes: IBA biological aspect of ancestor; IDA direct assay; IEA electronic annotation; IMP mutant phenotype; ISO sequence orthology; ISS sequence or structural similarity

Genes annotated directly (8):
- Dffa (DNA fragmentation factor, alpha subunit): involved in, IBA; IEA; ISO
- Gcg (glucagon): acts upstream of or within, IDA PMID:19915011
- Hspd1 (heat shock protein 1 (chaperonin)): involved in, IEA; ISO
- Cidea (cell death-inducing DNA fragmentation factor, alpha subunit-like effector A): involved in, IDA PMID:17080483
- Mtrnr2l7 (mt-Rnr2 like 7): involved in, IBA
- Bcl2l1 (BCL2-like 1): involved in, ISS; IEA; ISO
- Cxcr3 (C-X-C motif chemokine receptor 3): involved in, ISS; ISO
- Fzd3 (frizzled class receptor 3): involved in, IMP PMID:21325504
